microRNA set: Irf4
Species: Mus musculus
Database: miEAA, miRTarBase mature

microRNAs (2):
mmu-miR-27a-3p mmu-miR-30a-5p
